Disease: substance abuse
Species: Xenopus laevis
Database: Alliance of Genome Resources disease annotations
Description: A substance-related disorder that involves a maladaptive pattern of substance use leading to significant impairment in functioning.
Identifier: DOID:302
Synonyms: substance abuses
Parent terms: is a substance-related disorder
Child terms with annotated genes: opioid abuse (22); alcohol use disorder (93); amphetamine abuse (16); cocaine abuse (18); cannabis abuse (13)
Evidence codes: IEA electronic annotation

Associated genes (22):
- oxtr.S (oxytocin receptor S homeolog): implicated via orthology, IEA based on OXTR (Hsa)
- htr1b.L (5-hydroxytryptamine (serotonin) receptor 1B, G protein-coupled L homeolog): implicated via orthology, IEA based on HTR1B (Hsa)
- cnr1.L (cannabinoid receptor 1 (brain) L homeolog): implicated via orthology, IEA based on CNR1 (Hsa)
- crhbp.S (corticotropin releasing hormone binding protein S homeolog): implicated via orthology, IEA based on CRHBP (Hsa)
- oxtr.L (oxytocin receptor L homeolog): implicated via orthology, IEA based on OXTR (Hsa)
- slc6a4l.L (solute carrier family 6 (neurotransmitter transporter), member 4 like L homeolog): implicated via orthology, IEA based on SLC6A4 (Hsa)
- calm2.L (calmodulin 2 (phosphorylase kinase, delta) homeolog L): marker via orthology, IEA based on CALM2 (Hsa)
- crhbp.L (corticotropin releasing hormone binding protein L homeolog): implicated via orthology, IEA based on CRHBP (Hsa)
- sema3b.L (semaphorin 3B L homeolog): marker via orthology, IEA based on SEMA3B (Hsa)
- drd4.L (dopamine receptor D4 L homeolog): implicated via orthology, IEA based on DRD4 (Hsa)
- slc6a4.S (solute carrier family 6 (neurotransmitter transporter), member 4 S homeolog): implicated via orthology, IEA based on SLC6A4 (Hsa)
- sema3b.S (semaphorin 3B S homeolog): marker via orthology, IEA based on SEMA3B (Hsa)
- drd4.S (dopamine receptor D4 S homeolog): implicated via orthology, IEA based on DRD4 (Hsa)
- adra2a.S (adrenoceptor alpha 2A S homeolog): implicated via orthology, IEA based on ADRA2A (Hsa)
- cnr1.S (cannabinoid receptor 1 (brain) S homeolog): implicated via orthology, IEA based on CNR1 (Hsa)
- adra2a.L (adrenoceptor alpha 2A L homeolog): implicated via orthology, IEA based on ADRA2A (Hsa)
- htr1a.S (5-hydroxytryptamine (serotonin) receptor 1A, G protein-coupled S homeolog): implicated via orthology, IEA based on HTR1A (Hsa)
- slc6a4l.S (solute carrier family 6 (neurotransmitter transporter), member 4 like S homeolog): implicated via orthology, IEA based on SLC6A4 (Hsa)
- slc6a4.L (solute carrier family 6 (neurotransmitter transporter), member 4 L homeolog): implicated via orthology, IEA based on SLC6A4 (Hsa)
- calm2.S (calmodulin 2 (phosphorylase kinase, delta) homeolog S): marker via orthology, IEA based on CALM2 (Hsa)
- htr1a.L (5-hydroxytryptamine (serotonin) receptor 1A, G protein-coupled L homeolog): implicated via orthology, IEA based on HTR1A (Hsa)
- htr1b.S (5-hydroxytryptamine (serotonin) receptor 1B, G protein-coupled S homeolog): implicated via orthology, IEA based on HTR1B (Hsa)

Further genes annotated to more specific terms (122):
- tph1.L (tryptophan hydroxylase 1 L homeolog)
- chrna6.L (cholinergic receptor, nicotinic alpha 6 L homeolog)
- oprm1.L (opioid receptor, mu 1 L homeolog)
- maoa.L (monoamine oxidase A L homeolog)
- rbfox1.S (RNA binding fox-1 homolog 1 S homeolog)
- gabbr1.S (gamma-aminobutyric acid (GABA) B receptor, 1 S homeolog)
- bche.L (butyrylcholinesterase L homeolog)
- tlr2.L (toll like receptor 2 L homeolog)
- prl.L (prolactin, gene 1 L homeolog)
- gad2.L (glutamate decarboxylase 2 L homeolog)
- rest.L (RE1 silencing transcription factor L homeolog)
- comt.L (catechol-O-methyltransferase L homeolog)
- akt1.S (AKT serine/threonine kinase 1 S homeolog)
- grin1.L (glutamate ionotropic receptor NMDA type subunit 1 L homeolog)
- nr3c2.L (nuclear receptor subfamily 3 group C member 2 L homeolog)
- npy.S (neuropeptide Y S homeolog)
- comt.S (catechol-O-methyltransferase S homeolog)
- nr3c1.S (nuclear receptor subfamily 3 group C member 1 S homeolog)
- acads.L (acyl-CoA dehydrogenase short chain L homeolog)
- il6.S (interleukin 6 S homeolog)
- oprd1.L (opioid receptor delta 1 L homeolog)
- prl.S (prolactin, gene 1 S homeolog)
- chrna5.S (cholinergic receptor nicotinic alpha 5 subunit S homeolog)
- oxt.S (oxytocin/neurophysin I prepropeptide S homeolog)
- clock.L (clock circadian regulator L homeolog)
- il6.L (interleukin 6 L homeolog)
- vip.S (vasoactive intestinal peptide S homeolog)
- grm5.L (glutamate receptor, metabotropic 5 L homeolog)
- gdnf.S (glial cell derived neurotrophic factor S homeolog)
- bchel.L (butyrylcholinesterase like L homeolog)
- nr3c2.S (nuclear receptor subfamily 3 group C member 2 S homeolog)
- timeless.S (timeless circadian regulator S homeolog)
- vip.L (vasoactive intestinal peptide L homeolog)
- chrnb4.L (cholinergic receptor, nicotinic beta 4 L homeolog)
- clock.S (clock circadian regulator S homeolog)
- avp.L (arginine vasopressin L homeolog)
- grin1.S (glutamate ionotropic receptor NMDA type subunit 1 S homeolog)
- gad1.S (glutamate decarboxylase 1 S homeolog)
- timeless.L (timeless circadian regulator L homeolog)
- cartpt.L (CART prepropeptide L homeolog)
- ntf3.S (neurotrophin 3 S homeolog)
- grin2a.S (glutamate receptor, ionotropic, N-methyl D-aspartate 2A S homeolog)
- bdnf.S (brain-derived neurotrophic factor S homeolog)
- akt1.L (AKT serine/threonine kinase 1 L homeolog)
- tlr8.L (toll like receptor 8 L homeolog)
- bche.S (butyrylcholinesterase S homeolog)
- grin2b.L (glutamate receptor, ionotropic, N-methyl D-aspartate 2B L homeolog)
- cfh.S (complement factor H S homeolog)
- gabrg2.S (gamma-aminobutyric acid (GABA) A receptor, gamma 2 S homeolog)
- tlr2.S (toll like receptor 2 S homeolog)
- prl.2.S (prolactin, gene 2 S homeolog)
- cyp27b1.S (cytochrome P450 family 27 subfamily B member 1 S homeolog)
- aldh2.L (aaldehyde dehydrogenase 2 family member L homeolog)
- gad1.L (glutamate decarboxylase 1 L homeolog)
- oprd1.S (opioid receptor delta 1 S homeolog)
- dbh.L (dopamine beta-hydroxylase (dopamine beta-monooxygenase) L homeolog)
- gabra2.S (gamma-aminobutyric acid (GABA) A receptor, apha 2 S homeolog)
- prl.2.L (prolactin, gene 2 L homeolog)
- apc2.L (adenomatosis polyposis coli 2 L homeolog)
- st6gal1.S (ST6 beta-galactosamide alpha-2,6-sialyltranferase 1 S homeolog)
- nr3c1.L (nuclear receptor subfamily 3 group C member 1 L homeolog)
- grm5.S (glutamate receptor, metabotropic 5 S homeolog)
- gdnf.L (glial cell derived neurotrophic factor L homeolog)
- cd40lg.S (CD40 ligand (TNF superfamily, member 5, hyper-IgM syndrome) S homeolog)
- trpv1.S (transient receptor potential cation channel, subfamily V, member 1 S homeolog)
- ccl5.S (chemokine (C-C motif) ligand 5 S homeolog)
- cyp2k4.4.L (cytochrome P450 family 2 subfamily k member 4 gene 4 L homeolog)
- apc2.S (adenomatosis polyposis coli 2 S homeolog)
- comt.2.S (catechol-O-methyltransferase gene 2 S homeolog)
- ccl5.L (chemokine (C-C motif) ligand 5 L homeolog)
- gabbr2.S (gamma-aminobutyric acid (GABA) B receptor, 2 S homeolog)
- ntf3.L (neurotrophin 3 L homeolog)
- htr3b.L (5-hydroxytryptamine (serotonin) receptor 3B, ionotropic L homeolog)
- dbh.S (dopamine beta-hydroxylase (dopamine beta-monooxygenase) S homeolog)
- gabra2.L (gamma-aminobutyric acid (GABA) A receptor, apha 2 L homeolog)
- htr7.S (5-hydroxytryptamine (serotonin) receptor 7, adenylate cyclase-coupled S homeolog)
- bchel.S
- maoa.S (monoamine oxidase A S homeolog)
- tlr9.L (toll like receptor 9 L homeolog)
- cd40lg.L (CD40 ligand (TNF superfamily, member 5, hyper-IgM syndrome) L homeolog)
- gabrg2.L (gamma-aminobutyric acid (GABA) A receptor, gamma 2 L homeolog)
- rest.S (RE1 silencing transcription factor S homeolog)
- gabrb3.L (gamma-aminobutyric acid (GABA) A receptor, beta 3 L homeolog)
- tlr6.L (toll like receptor 6 L homeolog)
- ngf.L (nerve growth factor L homeolog)
- cfh.L (complement factor H L homeolog)
- galr1.S (galanin receptor 1 S homeolog)
- hmgb1.S (high mobility group box 1 S homeolog)
- cyp27b1.L (cytochrome P450 family 27 subfamily B member 1 L homeolog)
- ankk1.L (ankyrin repeat and kinase domain containing 1 L homeolog)
- igf2.L (insulin like growth factor 2 L homeolog)
- crhr1.2.L (corticotropin releasing hormone receptor 1, gene 2 L homeolog)
- oprk1.L (opioid receptor kappa 1 L homeolog)
- htr7.L (5-hydroxytryptamine (serotonin) receptor 7, adenylate cyclase-coupled.L)
- npy.L (neuropeptide Y L homeolog)
- sell.L (selectin L L homeolog)
- st6gal1.L (ST6 beta-galactosamide alpha-2,6-sialyltranferase 1 L homeolog)
- gabbr1.L (gamma-aminobutyric acid (GABA) B receptor, 1 L homeolog)
- bdnf.L (brain-derived neurotrophic factor L homeolog)
- tlr3.L (toll like receptor 3 L homeolog)
- galr1.L (galanin receptor 1 L homeolog)
- trpv1.L (transient receptor potential cation channel, subfamily V, member 1 L homeolog)
- oprm1.S (opioid receptor, mu 1 S homeolog)
- hmgb1.L (high mobility group box 1 L homeolog)
- oxt.L (oxytocin/neurophysin I prepropeptide L homeolog)
- grin2a.L (glutamate receptor, ionotropic, N-methyl D-aspartate 2A L homeolog)
- crhr1.2.S (corticotropin releasing hormone receptor 1, gene 2 S homeolog)
- oprk1.S (opioid receptor kappa 1 S homeolog)
- tph2.S (tryptophan hydroxylase 2 S homeolog)
- igf2.S (insulin like growth factor 2 S homeolog)
- gabrb3.S (gamma-aminobutyric acid (GABA) A receptor, beta 3 S homeolog)
- ngf.S (nerve growth factor S homeolog)
- chrna5.L (cholinergic receptor nicotinic alpha 5 subunit L homeolog)
- tph2.L (tryptophan hydroxylase 2 L homeolog)
- rbfox1.L (RNA binding fox-1 homolog 1 L homeolog)
- gad1.2.S (glutamate decarboxylase 1 (brain, 67kDa), gene 2 S homeolog)
- avp.S (arginine vasopressin S homeolog)
- gad1.2.L (glutamate decarboxylase 1 (brain, 67kDa), gene 2 L homeolog)
- chrnb4.S (cholinergic receptor, nicotinic beta 4 S homeolog)
- tlr7.L (toll like receptor 7 L homeolog)
- sell.S (selectin L S homeolog)
- gstp1.L (glutathione S-transferase pi 1 L homeolog)
